# autosomal recessive limb-girdle muscular dystrophy type 2F

Organism: Xenopus laevis
Source: Alliance of Genome Resources disease annotations
Evidence codes: IEA electronic annotation

An autosomal recessive limb-girdle muscular dystrophy that has material basis in mutation in the sarcoglycan-delta gene (SGCD).

Associated genes (2):
- sgcd.L (sarcoglycan delta L homeolog): implicated via orthology, IEA based on SGCD (Hsa)
- sgcd.S (sarcoglycan delta S homeolog): implicated via orthology, IEA based on SGCD (Hsa)

Identifier: DOID:0110280
Synonyms: autosomal recessive limb-girdle muscular dystrophy 6; DELTA-SARCOGLYCANOPATHY; LGMD2F; LGMDR6; limb-girdle muscular dystrophy 2F; limb-girdle muscular dystrophy due to delta-sarcoglycan deficiency
Parent terms: is a autosomal recessive limb-girdle muscular dystrophy
